# Distal lung progenitor cell, Lung

Organism: Mus musculus
Source: CellMarker 2.0
Tissue: Lung
Condition: normal

Marker genes (3):
- Id2 (inhibitor of DNA binding 2): experiment (PMID 34586063)
- Bmp4 (bone morphogenetic protein 4): experiment (PMID 34586063)
- Sox9 (SRY (sex determining region Y)-box 9): experiment (PMID 34586063)

Papers: Differentiation of mouse fetal lung alveolar progenitors in serum-free organotypic cultures. eLife 2021 (PMID 34586063)
